GO term: propionate transmembrane transporter activity
Species: Sus scrofa
Database: Gene Ontology annotations
Description: Enables the transfer of propionate from one side of a membrane to the other. Propionate (or propanoate) is the organic acid CH3-CH2-COOH.
Identifier: GO:0015552
Parent terms: is a short-chain fatty acid transmembrane transporter activity
Aspect: molecular function
Evidence codes: IEA electronic annotation

Genes annotated directly (1):
- SLC5A8 (solute carrier family 5 member 8): enables, IEA
